combined deficiency of vitamin K-dependent clotting factors 1
Homo sapiens, Rat Genome Database disease ontology annotations

A hereditary combined deficiency of vitamin K-dependent clotting factors that has material basis in homozygous or compound heterozygous mutation in the GGCX gene on chromosome 2p11.2.

Identifier: DOID:0112173
Synonyms: Factors II, VII, IX, And X, Combined Deficiency Of; Familial Multiple Coagulation Factor Deficiency III; FMFD III; Glutamic Acid, Deficient Gamma-Carboxylation Of; MCFD3; Multiple Coagulation Factor Deficiency III
Parent terms: is a autosomal recessive disease; is a hereditary combined deficiency of vitamin K-dependent clotting factors
Evidence codes: EXP inferred from experiment; IAGP association of genotype and phenotype

Genes annotated directly (1):
- GGCX (gamma-glutamyl carboxylase): EXP from CTD; IAGP from ClinVar; IAGP from OMIM; 7 more
